Organism: Gallus gallus
Source: miRDB v6.0
Method: targets predicted by MirTarget, scored from 50 to 100; a score above 80 is most likely real

Predicted targets, score 80 to 90 (48):
GPR20, ALPK2, XKR6, STARD5, PDE3A, UBE2E2, TGIF1, ZNF608, C1S, GUCY1A2, ENTPD3, PTAR1, MFSD2B, ETNK1, NTRK3, CYP2D6, TFAP2B, VNN2, ZER1, LBR, NAALADL2, SYNJ1, EIF5B, PLEKHF2, UBE2H,
NEURL1, ANKIB1, ST3GAL5, TWIST1, GAB2, SMAD7B, COL6A2, LOC101750509, ZBTB18, MFAP3, JCHAIN, TMEM242, FAM149B1, TRIM24, AMD1, MARCHF11, FBXL5, AACS, ASB6, CALN1, COL12A1, LECT1, NUFIP1

Predicted targets, score 90 to 100 (18):
- ATRN (attractin)
- SMAD7 (SMAD family member 7)
- GFOD2 (glucose-fructose oxidoreductase domain containing 2)
- RBBP7 (RB binding protein 7, chromatin remodeling factor)
- YWHAG (tyrosine 3-monooxygenase/tryptophan 5-monooxygenase activation protein gamma)
- RND3 (Rho family GTPase 3)
- ATAD1 (ATPase family, AAA domain containing 1)
- ELFN1 (extracellular leucine rich repeat and fibronectin type III domain containing 1)
- ANKRD44 (ankyrin repeat domain 44)
- GAS7 (growth arrest specific 7)
- HIC2 (hypermethylated in cancer 2)
- HMG20A (high mobility group 20A)
- SH3PXD2A (SH3 and PX domains 2A)
- FBXO47 (F-box protein 47)
- LYPD2 (LY6/PLAUR domain containing 2)
- METTL11B (methyltransferase like 11B)
- FRA10AC1 (FRA10A associated CGG repeat 1)
- CTNNA3 (catenin alpha 3)

Transcript models since retired from RefSeq, score 80 or more (28):
XM_015290229, XM_015291728, XM_015295220, XM_004935790, XM_015288648, XM_420120, XM_004949695, XM_015298628, XM_015285890, XM_015279473, XM_015279474, XM_015292035, XM_004942659, XM_015283627, XM_015292294, XM_015283233, XM_015301620, XM_004942264, XM_015285889, XM_015295215, XM_015276526, XM_015291623, XM_423779, XM_015288813, XM_015291850,
XM_004939433, XM_004943311, XM_015291525

microRNA: gga-miR-12234-5p
